# ZBTB45 (zinc finger and BTB domain containing 45)

Organism: Homo sapiens
Source: ChEA3, Enrichr query co-occurrence library
Content: the 300 genes that most often appear with the factor in gene lists submitted for enrichment analysis

Co-occurring genes (298):
BHLHE40, HOOK2, NCOA3, GDF15, EGR1, LRIG1, DDIT4, MRPS12, HHAT, ID3, IRF2BP1, FASN, JUNB, TRIM28, AURKB, H2AX, PITRM1, CCND1, PDPK1, ID1, ITM2C, FANCA, RARA, NAPSA, CDKN1A,
PRNP, PKN1, PLEC, PXDN, KLF2, CELSR1, GADD45B, BCL3, FSCN1, LTBP4, POLR1G, JUND, DNPEP, MRPL41, PRKCSH, PTP4A3, CIC, JUN, MT2A, MLF2, PIGQ, FEM1C, DDOST, APOE, SPHK2,
FOS, DDR2, ZNF428, ZBTB7A, CITED2, MYC, CTDSP2, KHSRP, TNRC18, FIZ1, MBD3, MRTFA, ETF1, IER2, SLC2A1, RHOB, HSPB1, ISYNA1, ARMC5, IER5L, POLR1B, VSIG2, B3GNT2, FOXP4, TRAF3,
DUSP12, GADD45A, GADD45G, NCOR2, HS6ST1, TOMM40, SSBP4, SMIM29, TRIB3, ABCB1, CIRBP, VIM, KLF4, SCAF1, SREBF1, ZFP36L1, EPN1, TTYH3, EHD1, PHLDA1, CEBPB, DUSP6, RNASE12, TXNIP, PIM3,
NR5A1, CHEK2, ASNS, FGFR1, CKB, KLF6, UBALD1, NEURL1, ZC3H3, ZFP36L2, ID2, MED16, HMGA1, MAZ, SLC7A5, DPYSL2, FAM43A, ARID5B, SULF2, PGAP3, KLF10, NOTCH1, PRR12, RUVBL2, ETV5,
JARID2, GC, GNPDA1, MELTF, PAK4, IFITM3, ABHD8, PATZ1, TRIM8, GSE1, CCDC124, NR2F6, TK1, CHPF, FOSL2, ENC1, H1-10, ZNF628, PDLIM7, KLF9, EFNA2, IGFBP2, RABAC1, MRPS7, TGIF1,
CHD6, THBS1, STK11, MIDN, PGF, SOX4, PPRC1, ZFP36, ADM, SGK1, LMNA, GRN, NDRG1, VEGFA, IRF2BPL, NPPC, ULK1, PIGU, ALDOA, TUBB2A, MIB2, IRS2, MNT, RRM2, NOL6,
SLC1A5, LASP1, IER3, CXXC5, SERTAD1, MYH9, CBX4, ZMYND8, MZF1, NR1H2, NFIX, TCF7L1, LFNG, HOOK1, MXD4, NFIC, MKNK2, CHAC1, SCAND1, HEXIM1, FZR1, FAM110A, ZFP64, ARHGDIA, ZFPM1,
MRPL4, HES6, DHRS3, SRMS, LONP1, SLC75A1, ZC3H4, NR1D1, SMAD7, STMN1, TNFRSF12A, SLC29A1, ARID3A, SOCS3, MCM5, SLC3A2, BCAT2, PPDPF, ECT2, AKT1S1, TLNRD1, ZFHX3, PRRC2A, MXI1, MYBL2,
MAFB, ACTB, ATP5F1D, NFKBIA, H1-2, BBC3, GAPDH, FBXL19, MID1IP1, CSNK1G2, ZNF414, SAC3D1, TINAGL1, AHDC1, AGRN, AGAP3, BCAR1, COL18A1, SF3A2, TRIB1, CCND3, RBM38, ERRFI1, RELB, S100A9,
SP2, TFAP4, EXOSC4, WDR81, CTXN1, EPHA2, DGKZ, INF2, CADPS2, JOSD2, TNK2, FLNB, EFHD2, SPNS1, DBN1, SLC33A2, INTS5, IFIT2, BCL2L1, COLEC11, SOX12, ADRM1, KLF13, UBE2S, POLD1,
TM7SF2, SLC43A2, INTS1, SBNO2, JUP, FZD2, GTPBP4, BRD2, HCFC1R1, SRC, CCN1, GRWD1, E4F1, SLC25A39, PALM, PIP5K1C, ZYX, JAG1, CHST12, HYAL1, GAA, TSC22D1, PMEPA1
